Organism: Mus musculus
Source: miEAA, GO Annotations indirect mature

microRNAs (3):
mmu-miR-129-5p mmu-miR-328-3p mmu-miR-686

microRNA set: DNA ligation involved in DNA recombination (GO:0051102)
